Organism: Mus musculus
Source: MSigDB 2026.2.Mm, GO biological process

Members (10):
Ggps1, Hmgcs1, Fdps, Hmgcr, Mvd, Pmvk, Plpp6, Acat2, Mvk, Idi1

Gene list: GOBP_GERANYLGERANYL_DIPHOSPHATE_METABOLIC_PROCESS
geranylgeranyl diphosphate metabolic process
Exact source: GO:0033385
